microRNA set: nodal signaling pathway
Species: Homo sapiens
Database: miEAA, miRPathDB GO Biological process mature

microRNAs (7):
hsa-miR-145-5p hsa-miR-148a-3p hsa-miR-182-5p hsa-miR-199a-5p hsa-miR-200a-3p hsa-miR-323a-3p hsa-miR-4313
